abnormality of taste sensation
Homo sapiens, Harmonizome dataset GWASdb SNP-Phenotype Associations

Link: http://jjwanglab.org/gwasdb/gwasdb2/gwasdb2/go_trait/HP:0000223
Set type: phenotype
Association: gene-phenotype associations by manual GWAS curation
Measurement: genetic association by data aggregation from genome-wide association and other genetic association studies

Genes (263):
TAS2R38, PRH1-PRR4, CLEC5A, AGK, DENND11, RUNDC1, CEP15, TCP11L1, VAT1, CAV2, PIK3C2G, MAP2, PBX1, DEGS2, ZHX3, EVA1A, GRM4, TSHR, GRM5, NOL4, PRKAG2, PLCG1, MTSS1, GFRA1, TENM2,
MUC4, EVL, PPM1H, ANXA6, SPACA3, RUNX3, PIK3R5, CDK13, TAS2R19, RFX1, DIRC3, LRRK2, ITPRID1, NDST4, BRCA1, ITGA8, WDR11, HIPK3, SIGLEC1, SUGCT, COLEC12, TANC2, IGF2R, RASGRP3, MAPRE2,
PLPPR5, GABRB2, WDR33, LINGO2, CPNE4, LINC03122, ZNF366, RRP1, LARP4B, CRACD, NBR2, RASGEF1C, KIAA1549, DAB1, SEZ6L, NBR1, MUC20, H4C8, KATNBL1, NUGGC, SNX8, RYR1, ZFHX3, TBXAS1, SSBP3,
AGPAT3, CDYL2, CSTF3, SCHIP1, ZNF618, EPHB2, KCNA5, TNIP3, CREB5, ATP2B2, MTX2, SPATS2L, PDGFD, PLXDC2, TOP1, MATR3, AUTS2, MRPL13, NAALADL2, AP4S1, PRUNE2, ERBB4, LINC00518, CEP128, NOX4,
XYLT1, SPNS3, KSR2, NPAS3, KIF26B, ABTB2, ADAM33, HPSE2, DAAM2, CD36, KCNMA1, CCDC150, LOC400794, LRRC32, MTA1, LSM4, IKBKE, TNFRSF8, NEGR1, NRG3, CCDC172, PAK5, MCF2L2, PTPRT, TMEM123,
COL25A1, MGAM, MAST4, PCSK5, PPP2R5E, SOX5, BARX1, RPS6KA2, SMOC1, SMG6, NALCN, FFAR4, AVEN, ROS1, ZNF638, ALPK2, CABIN1, SGCG, PDE6C, DHX32, RORA, NALF1, IFI35, CTNND2, C10orf105,
FANK1, WDR1, RPL27, TLL2, GALNT18, TTC7A, DGKB, BCL2, CAMK1D, FLJ45831, SPOP, LHCGR, GLIS3, LOC643542, TRABD, SMAD3, RBMS1, SRR, PDE4B, SLC36A1, DDX39B, ASTN2, MDGA2, ANKRD55, C14orf132,
F2RL2, SLC22A1, SIM2, ATP10B, DTD1, ZDHHC21, CRIM1, LMBR1, RND2, GAREM1, LRP1B, SLIT3, MGMT, MTMR3, BDKRB1, KCNMB2, ITPR2, DOCK8, TBC1D26, GRID1, SWAP70, CHMP4C, STK32C, LRRC8D, PTPRG,
CHAMP1, MEIS2, KIRREL3, CNTN4, CSMD1, ARHGEF5, PRPSAP2, ARID5B, TRAF3IP2, HSPA13, ITFG1, HYDIN, LOC100507391, BTN2A1, HEG1, WNT9A, AHNAK, ZNF530, PARL, PHACTR2, BCAT1, ZCCHC17, SLC7A7, ADGRB2, SEC23B,
SGIP1, ADCY10, SRGAP3, EML6, SHANK3, PIGW, SLC15A1, CDKN2B-AS1, MTPAP, TIAM1, ZNF385D, SYNPR, RBFOX1, MYOM2, EFCAB6, CTNNA2, LATS2, RAB3C, GUCY1A1, MARCHF1, ABCA9, ADORA1, ATP6V0A4, ATP6V1G2-DDX39B, LOC100505478,
GABRG3, TTC39B, HLA-DQA1, LSAMP, KCNB2, FAM169BP, DEPDC7, SCLT1, MAGI2, DISC1, CYP4F2, SPMIP7, BMP6
